SNRPC
Homo sapiens, Harmonizome dataset Pathway Commons Protein-Protein Interactions

small nuclear ribonucleoprotein polypeptide C. This gene encodes one of the specific protein components of the U1 small nuclear ribonucleoprotein (snRNP) particle required for the formation of the spliceosome. The encoded protein participates in the processing of nuclear precursor messenger RNA splicing. snRNP particles are attacked by autoantibodies frequently produced by patients with connective tissue diseases. The genome contains several pseudogenes of this functional gene. Alternative splicing results in a non-coding transcript variant.[provided by RefSeq, Oct 2009] (NCBI Entrez Gene Database, 6631)

Link: http://www.ncbi.nlm.nih.gov/gene/6631
Set type: interacting protein
Association: protein-protein associations from low-throughput or high-throughput protein-protein interaction data
Measurement: association by data aggregation

Genes (1197):
WDR45B, KRT14, UBA52, NUCLEOLIN, PHF5A, ZC3HAV1, RARS1, RPS15, RBM8A, TMEM214, RPL18A, POP4, SMARCC1, ZNF787, CCAR1, RANBP6, ATP5PO, CDC5L, RPS13, COPS5, ESF1, MRPS12, KPNA2, PRKCZ, MRPL12,
POLD1, U2AF1, LUC7L2, UTP23, F8, RAB7A, RCC2, RPS17, IQSEC1, FGFBP1, MRPS14, CKB, DKC1, CSTA, RPS23, EIF3F, C1QBP, XRN2, EPRS1, MRPS27, NOA1, RPSA, GMPS, HMGB3, POP5,
NIPSNAP2, TPR, GYG1, PCNA, SLC3A2, DPY30, POLR2E, RPL24, SON, TTN, HNRNPR, UTP14A, CLPB, RBM4B, SLC16A1, PRPF3, HNRNPLL, EEF1B2, ALMS1, MTREX, PPIA, TRIM28, SERPINB3, MAP1A, IRGQ,
KRT35, TFAM, H1-5, YLPM1, RPL38, EMG1, RPL32, TECR, NME1, ZNF638, POLR2A, SAMHD1, CLTCL1, PLS3, C8orf33, GABARAP, NOP2, NOC2L, H4C6, IQCB1, KRT80, RPL6, DDX27, WDR62, UBAP2L,
PRKRA, HNRNPK, DAZAP1, EIF4G1, DDX28, SFN, NUDT21, EEF2, SNRPF, VDAC2, PYCR3, TF, TSR2, H1-0, DNAJC7, NCOA7, KHDRBS1, GAPDH, RPS26, USP39, STAU1, NSUN2, SEC61A1, SLC1A3, MAP4,
LIN7A, RPS3A, EXOSC2, RTCA, CUL3, UFL1, CUL4B, GTF3C5, MSH6, LMNA, SYNCRIP, NEDD8, CRKL, EIF4A3, GFAP, RCBTB1, CCT2, CCDC124, XRCC5, PCBD1, CYP2C8, RBFOX2, EIF3E, LSM2, PSMB1,
SF3A3, PRPF31, CTSD, STOM, MRPL18, PRKDC, NEK1, FTO, RPLP2, AHCY, GTPBP10, TBC1D15, SOX15, EEF1A2, KRT4, IK, WBP2, POLR3D, CHLSN, DNAJA2, ATP1A2, AIFM1, QARS, NELFCD, SNRPA1,
HNRNPF, KRT31, SF3B1, CNP, H2BC21, DDOST, ACACA, TUBA4A, HNRNPUL2, PRDX4, P4HB, TSLIG3A, TRIM21, COA6, ILF2, CKAP4, TGM1, KRT2, YWHAQ, NIPSNAP1, TTBK2, RRP1B, SF3B5, SMARCA4, DHX36,
EEF1G, POLR3A, SNRPA, MAP1LC3A, FNIP1, SEC24C, HSP90AB2P, DNAJC10, PAICS, TFB2M, MYCBP2, ANXA1, EXOSC9, PRDX1, GAR1, FXR1, SNU13, FASTKD2, DDX1, ALDH1B1, IGF2BP1, TNRC6B, LETM2, GRWD1, SET,
SAFB, STRAP, POLR1A, EFTUD2, AAMP, RPS9, VSIG8, RCC1, HSPA4L, NEDD4, NKRF, THUMPD1, SEC24A, ASCC3, HNRNPL, COPS6, EIF2S1, CDC42, KHDRBS3, USP7, TPI1, ENO2, HNRNPA3, FOXK1, EXOSC6,
PRRC2C, KRT78, MRPL15, RBM42, DNAAF4, LARP4, AMPD1, RPL7L1, WDR83, MICU2, SPATS2L, DNAJA1, DDX23, WDR11, MAP4K4, TJP2, RPLP1, CANX, PRPF4, RAE1, CUL9, STBD1, EIF3K, ATP5F1A, RSL1D1,
KRT13, HSPA4, SRPK2, ZNF510, DROSHA, SF3A1, ATP5F1D, DUS3L, HS2ST1, PCCB, IGF2BP2, METTL1, FAR1, ZC3H11A, DARS1, AHSA1, POLR2C, H3-3A, KRT6A, TARS2, TRA2A, LRRC15, NOC4L, LRRC59, RPL36,
PES1, BARD1, PRPF39, MRPS11, HSPA6, TBC1D2B, EXOSC10, H2AC4, SRSF1, KRT27, HSPA5, PFN2, FMR1, FLG, DDX3X, DDX46, ASPH, TAGLN2, LONP1, EIF5A2, KYAT3, CHTOP, RPS6, PAIP2, FAU,
GRB7, DDX5, HERC2, ME2, RPS29, KRT75, NIF3L1, PGD, NMT1, ATG4B, RPL21, PUM3, UHRF1, IFI16, KRT3, RAB33B, PSME3, AZGP1, SNRPD2, SF3B2, XRCC6, EML4, DDX56, RPL12, ECH1,
F7, CPSF6, SUPV3L1, CHD4, RTCB, HP1BP3, DDX39A, HSP90AA1, PDCD6IP, AGGF1, RPL10, GABARAPL1, DRG1, RFC5, HNRNPUL1, THBS1, ATP5PD, GTF2E1, DDB1, NXF1, KRT17, LAMA5, TUFM, MIF, CAT,
RNMT, ZC3HAV1L, ACLY, NDUFA7, APEX1, DHX57, DCUN1D1, DIDO1, PRKCI, ALDH2, RPP38, CYP4Z2P, RPL27A, DHX8, HAT1, TEFM, FUBP1, NSMAF, NELFA, CTCF, PSMB5, RPS15A, FARP1, TOMM40, GEMIN5,
CTPS1, TMEM109, SLC25A6, DDX41, GPC4, RBM19, PSPC1, BMS1, PRPF8, CSNK2A1, CPSF7, MTHFD1, TSR1, GPC6, CFL1, ZC3H4, HSP90AA2P, SRP14, HNF4A, ZCCHC8, ACIN1, DSG1, EIF4H, TFPI, SERPINH1,
BRIX1, GUF1, CCT6A, RPS11, ATP5F1B, SART1, ACTBL2, PGK1, FLG2, WRAP53, HADHA, NIP7, EIF3B, RBM15, CAD, ABT1, DSP, HYOU1, YTHDC1, MOGS, SERPINB4, SMC1A, SARNP, LGALS7B, MCM5,
RPS16, SNRNP27, PSMC4, XPNPEP3, KRT6C, LRRC47, RPL14, PRDX3, UBE2L3, GTF3C1, JUP, ILF3, ATG3, CTSA, SF3B4, CSTB, EIF5A, RPS3, KPNB1, ELAVL1, NCOA5, WDR77, SRSF3, IARS1, RPS19,
BEND5, MRPL9, PLK1, DDX55, ANXA2, POLR1C, AKAP8, EIF3H, EXOSC1, AIMP2, TIAL1, MRPS2, PRH2, SMURF2, HSPH1, ANKFY1, MRPS17, NARS2, SNRPD3, APOBEC3B, DDX6, SRPX, PDIA6, CAVIN1, CSTF3,
FLNB, BCL2L2-PABPN1, RPS24, MYL6, NOP53, RXRB, RO60, CSDE1, LARP1, KRT85, SRSF4, KHSRP, HSD17B10, FLNC, BAG4, C1orf35, RPS5, FLNA, HNRNPH1, MTPN, SRPRA, DHCR24, KRT9, MTAP, AGO2,
PRMT5, SLC25A13, CPSF2, RPL10A, PHB2, NOM1, ACADM, NFKB1, PDHB, PLOD1, POFUT2, CAPZB, DHX16, EBNA1BP2, FIP1L1, HUWE1, FUBP3, GPKOW, PEF1, DDX18, FYCO1, EPDR1, PTCD3, RBM10, BCAS2,
TRIM25, HMGB2, RPL27, LLPH, TUBB, SFPQ, RPS8, RAB39A, IFIT1B, POLR2I, DSC2, ESYT1, SYNE1, SAFB2, PRPH, POLR3C, RPL4, PABPN1, KCNH2, SRSF2, PUS1, GTPBP4, EIF3M, DYNC1H1, ABCF1,
IPO5, H1-10, RPS18, DHX15, ACTB, KRT82, RNPS1, SRPK3, ATP1A1, CALR, DLST, PTRH2, SRRM1, EIF2S2, ATG16L1, NOP9, SRSF10, TJP1, PRDX2, HPSE, TUBB4B, AGBL1, HNRNPAB, DNAJC13, SLC25A3,
S100A7, AIMP1, RPS4X, TIMM50, KRT6B, GTF2B, HNRNPA1, HEXIM1, NAP1L4, LSM3, EEF1E1, EXOSC3, SEC23A, DIS3, EZR, ZNF207, PLOD3, ACAT1, IGKV1-5, DUT, PLRG1, PC, RPS27, RPL26L1, LARS1,
CLINT1, ZC3H15, U2SURP, USP10, LDHA, RPL23, PSMB2, PCBP1, RPN1, EXOSC5, TENM3, GYS1, WDR48, TRIM41, SEC24B, DHX38, HEXIM2, EIF3L, COPB1, NOP16, PSMA6, YTHDF2, PRKAA1, DDX47, SSR4,
CCT5, RCN2, RPS12, HMGB1, UBA5, SRP9, SQSTM1, HNRNPU, HACD3, RPL7, HNRNPA0, RPS10, FOXK2, NUDT1, S100A8, PHB1, IQGAP2, SERBP1, FHOD1, RPS14, MAT2A, NAA38, RPL35A, CBS, PGAM2,
CALML5, NME2, MATR3, GUCY2F, SRRM2, CAPRIN1, PPP3CB, SDHA, CBR3, LRPPRC, MDH2, PWP1, COXFA4, ATAD3A, DDX39B, EIF3D, MRM1, CCT3, MYBBP1A, SRRT, THY1, TCP1, NEK9, PCBP2, FASN,
SNRPD1, TSN, SDAD1, HNRNPH2, CAVIN3, RAB1A, SNRNP70, KRT77, EIF3G, NACA, FUS, NDUFA2, TRAP1, PNO1, CHCHD1, HSPA7, RDX, HADHB, TARDBP, RAB3GAP2, ZFP91, KRT5, ARRB1, THRAP3, DDRGK1,
STK4, DDX24, CLASRP, ACTN1, QPCT, CNN3, RPL31, DNAH1, E2F4, CPAP, GTF3C4, ADD3, SUB1, GLA, TIA1, EIF3C, SNRPB, RBBP6, CARM1, TRIM45, RPF2, LLGL1, DNAJC9, RRS1, MRPS23,
LSM14A, ARG1, RBM26, PNN, NOLC1, MRPS9, ASF1A, CUL5, CLIC1, KRR1, PDCD11, DHX9, POLRMT, PPP1CA, ATP5MG, SLIRP, HNRNPCL1, RAB11FIP5, GARS1, AHNAK, RRP1, NUP214, MRPL40, ERH, CKAP5,
HARS2, CPSF1, PPP2R2B, SLK, EWSR1, CIZ1, RPS7, RASSF5, CCT8, FLCN, CDSN, MARS1, AP2A1, SRSF9, HSP90AB1, TUBB1, POLR1G, LSM1, MAP1LC3B, RAB15, HNRNPA2B1, RBM34, CAND1, RPL35, HNRNPD,
SMARCC2, RPL26, RBM4, NOP10, RRP15, GART, TRMT6, MARK2, ALDH3A2, SNRPE, HARS1, SRSF5, MRPS34, PSMC3, MTFMT, RPL8, BYSL, RPL19, STK3, RPS2, IQGAP1, AGL, RPL17, MRPS35, SHMT1,
RPS20, PPA1, AAK1, DDX50, RPL11, MRPS26, ACTA2, RBMS1, SEC23B, HDLBP, FEN1, TMED10, TAF15, HNRNPM, KRT24, SMU1, SPTAN1, PDXK, HSD17B4, ZFR, MAP7D1, RBM14, NUDT16L1, EIF2S3, CLTC,
RBM17, KRT33B, RPL5, DOK1, POF1B, ESYT2, ATIC, ANK2, DENND3, PRKAR2A, DOK7, GPATCH4, PECR, FBL, PRKAG1, RPL22, RFC2, HSP90B1, ARF1, SRSF7, GTF2I, RPL13, HSPA9, SMARCB1, TEX10,
E2F1, ALYREF, SRSF6, THOC6, IGHM, SRSF11, DHRS2, ALDH9A1, ACOX1, VIM, RBMXL2, DPF2, IMPDH2, KRT71, PKP3, YBX1, RTRAF, ATP5PB, CDK4, NCAPD3, GTF3C2, MYC, CCDC137, PRP4K, DAP3,
GABARAPL2, PACS1, WDR5, DSG4, RPL28, EEF1A1, PCMT1, LANCL1, IGHG2, SLC27A2, POP1, RBM28, PPP1CC, S100A16, NONO, ACOT9, LYAR, RPL13A, RPL23A, GRB2, SERPINB2, PLCD3, RBBP4, KCTD12, GGH,
DDX42, RPL34, IRS4, PRPF19, KRT76, PABPC4, PYGL, RBM39, IFIT1, RPL18, HSPA8, MRPS16, FTSJ3, CWF19L1, IFIT2, MTHFD1L, CCDC86, RPL7A, RPS25, ATP6V1G2, CCT7, MRPS7, SLTM, IMP3, PDCD6,
MRPS22, SND1, PEG3, ZCCHC3, YWHAB, WDFY3, PUF60, RUVBL2, TUBA1C, CORO1C, LTV1, IFIT3, RPP30, SUPT16H, GTPBP1, RBM12, MTDH, PIP4K2A, PRPF6, LUC7L, CIRBP, KBTBD6, RPS4Y1, RPLP0, RFC1,
KEAP1, MAGT1, RASSF1, BUB3, DCD, FAM120A, STRBP, SSBP1, MRPL48, TUBB2A, TRMT2A, TFG, RBM12B, FAM91A1, SNRPG, SREK1, BCKDHA, SF3B3, DDX54, MYH9, HSPB1, DLD, MMP2, PLEC, OAT,
DDX20, FN1, MPP2, PEG10, HNRNPC, H1-1, EIF2AK2, NAP1L1, AGO1, PEBP1, GIGYF2, SRSF8, RBM3, GMDS, CTNND1, TOX4, HSPE1, ALDOC, MRPL53, KLHL12, LSM7, MRPS18B, CUL1, SF3A2, ZNF326,
SPTBN1, HKDC1, MCCC2, GPI, GRPEL1, IGF2BP3, ATP5F1C, MRPS28, HNRNPH3, UTP3, PPP2CA, RPL30, ANAPC1, ALB, PRPF38B, RBMX, PRDX6, HNRNPDL, BCLAF1, GLO1, MOV10, G3BP1, GSTP1, NELFB, CD81,
NBR1, TUT4, HSDL2, TRMT61A, MRPL41, DBR1, NAT10, PKM, CSNK2A2, ATG4A, RPL3, MAGOH, EPB41L1, TOP1, RBM15B, DLAT, TGM3, TMC1, U2AF2, NUP210, RBM22, MARCKS, PABPC1, LUC7L3, GTF3C3,
EEF1D, TXN, SDHB, NPM1, MCCC1, SNRNP200, GNL3, CPT1A, SLC25A5, CUL2, SRPRB, FLI1, LSM6, UNC80, PFN1, RPS28, MPHOSPH10, EIF3A, SCAF4, PCCA, S100A9, RPTN, MCM3, RFC4, TOE1,
POLR2B, EXOSC4, MRPS31, HLA-B, EIF4B, KRT16, DGAT2L7P, PKP1, CDK2AP1, H2BC13, MAP1B, RUVBL1, NCBP1, PDIA3, VTN, EIF6, CCT4, STIP1, HPRT1, G3BP2, VARS2, TMEM160, PIP, LGMN, PUS7,
DDX17, MRPS15, H2AZ2, HSPD1, EIF4E, DDX21, ENO1, SNRPB2, GNL2, NOC3L, AKAP1, GM2A, HSPA1L, RPL37A, NARS1, PBXIP1, GSN, NUP88, PNPLA6, TUBA3C, RANBP2, SGPL1, LGALS3BP, EPPK1, GRSF1,
RPL10L, S100A11, CSNK2B, YBX3, NOP56, PPP1R10, AGO3, TSLIG3B, EIF4A1, API5, PURA, ATG7, YWHAE, DOCK7, HSPA1B, MAP1S, C18orf32, NOP14, YTHDC2, RPL15, PPP2R1A, GMPPA, DNAJB1, ANXA7, MYO1B,
RRP12, ANXA4, DYNC1LI1, NELFE, PTBP1, YAE1, DHX30, SSB, KRT1, EHHADH, PHGDH, MICU1, EIF3I, UBC, KRT10, SERPINB13, TRMT112, PRMT1, YWHAZ, H1-2, KARS1, EIF5B
